Disease: primary ciliary dyskinesia 17
Species: Xenopus tropicalis
Database: Alliance of Genome Resources disease annotations
Description: A primary ciliary dyskinesia that is characterized by autosomal recessive inheritance with inner and outer dynein arm defect, early infantile onset of respiratory distress, and variable occurence of laterality defects and has material basis in homozygous mutation in the CCDC103 gene on chromosome 17q21.
Identifier: DOID:0110621
Synonyms: CILD17; primary ciliary dyskinesia 17, with or without situs inversus
Parent terms: is a primary ciliary dyskinesia
Evidence codes: IEA electronic annotation

Associated genes (1):
- dnaaf19 (dynein axonemal assembly factor 19): implicated via orthology, IEA based on DNAAF19 (Hsa)
